Organism: Homo sapiens
Source: Harmonizome dataset DisGeNET Gene-Disease Associations
Set type: disease
Association: gene-disease associations curated from genetic association studies
Measurement: genetic association by data aggregation from genome-wide association and other genetic association studies

Genes (11):
- CDX2 (caudal type homeobox 2)
- DEFB1 (defensin beta 1)
- HGD (homogentisate 1,2-dioxygenase)
- KRT20 (keratin 20)
- MS4A1 (membrane spanning 4-domains A1)
- MUC2 (mucin 2, oligomeric mucus/gel-forming)
- MUC5AC (mucin 5AC, oligomeric mucus/gel-forming)
- MUC6 (mucin 6, oligomeric mucus/gel-forming (gene/pseudogene))
- NRTN (neurturin)
- PECAM1 (platelet and endothelial cell adhesion molecule 1)
- STC1 (stanniocalcin 1)

Gene set: Immune-Mediated Coagulopathy
Link: https://www.disgenet.org/browser/0/1/0/C4321358
